# decreased meiotic strand displacement

Organism: Schizosaccharomyces pombe
Source: PomBase single-locus phenotype annotations

A cellular process phenotype in which the occurrence of meiotic strand displacement is decreased. Meiotic strand displacement is the part of meiotic recombination in which the broken 3' single-strand DNA molecule that formed heteroduplex DNA with its complement in an intact duplex DNA is rejected.

Genes whose perturbation gives this phenotype (1):
- fml1 (ATP-dependent 3' to 5' DNA helicase): fml1-D196N (amino_acid_mutation, Not assayed or wild type, gel electrophoresis) PMID:22723423; fml1-K99R (amino_acid_mutation, Not assayed or wild type, gel electrophoresis) PMID:22723423

Identifier: FYPO:0002486
Synonyms: decreased meiotic D-loop dissociation; reduced meiotic strand displacement
Parent terms: is a abnormal meiotic recombination
